# RPL39

Organism: Homo sapiens
Source: miEAA, NPInter precursor

microRNAs (2):
hsa-mir-216b hsa-mir-30c-1
